Organism: Homo sapiens
Source: Gene Ontology annotations
Aspect: biological process
Evidence codes: IEA electronic annotation

Genes annotated directly (1):
- UQCRQ (ubiquinol-cytochrome c reductase complex III subunit VII): involved in, IEA

GO term: subthalamus development
The process whose specific outcome is the progression of the subthalamus over time, from its formation to the mature structure. The subthalamus is the anterior part of the diencephalon that lies between the thalamus, hypothalamus, and tegmentum of the mesencephalon, including subthalamic nucleus, zona incerta, the fields of Forel, and the nucleus of ansa lenticularis.
Identifier: GO:0021539
Parent terms: is a animal gross anatomical part developmental process; part of diencephalon development
